Organism: Homo sapiens
Source: miEAA, GO Annotations indirect mature

microRNAs (66):
- hsa-miR-326
- hsa-miR-4529-5p
- hsa-miR-6779-3p
- hsa-miR-3156-3p
- hsa-miR-6811-5p
- hsa-miR-3192-5p
- hsa-miR-3187-3p
- hsa-miR-3934-5p
- hsa-miR-4717-3p
- hsa-miR-6817-5p
- hsa-miR-5591-3p
- hsa-miR-1279
- hsa-miR-34a-5p
- hsa-miR-519d-3p
- hsa-miR-3651
- hsa-miR-129-2-3p
- hsa-miR-3158-5p
- hsa-miR-6506-5p
- hsa-miR-17-5p
- hsa-miR-204-3p
- hsa-miR-1205
- hsa-miR-21-3p
- hsa-miR-4314
- hsa-miR-20b-5p
- hsa-miR-93-5p
- hsa-miR-6726-5p
- hsa-miR-663b
- hsa-miR-6827-5p
- hsa-miR-17-3p
- hsa-miR-4687-5p
- hsa-miR-20a-5p
- hsa-miR-6727-3p
- hsa-miR-6511b-5p
- hsa-miR-4769-3p
- hsa-miR-216b-5p
- hsa-miR-1260b
- hsa-miR-16-5p
- hsa-miR-129-1-3p
- hsa-miR-6514-3p
- hsa-miR-7108-5p
- hsa-miR-644a
- hsa-miR-98-5p
- hsa-miR-4722-3p
- hsa-miR-1226-3p
- hsa-miR-920
- hsa-miR-122b-3p
- hsa-miR-330-5p
- hsa-miR-30a-3p
- hsa-miR-18a-3p
- hsa-miR-153-5p
- hsa-miR-106b-5p
- hsa-miR-4726-3p
- hsa-miR-619-5p
- hsa-miR-652-3p
- hsa-miR-4324
- hsa-miR-18b-3p
- hsa-miR-4646-5p
- hsa-miR-6090
- hsa-miR-1184
- hsa-miR-188-3p
- hsa-miR-1260a
- hsa-miR-4300
- hsa-miR-5591-5p
- hsa-miR-149-5p
- hsa-miR-6894-3p
- hsa-miR-514a-5p

microRNA set: telomere tethering at nuclear periphery (GO:0034398)
